Organism: Schizosaccharomyces pombe
Source: PomBase single-locus phenotype annotations

Genes whose perturbation gives this phenotype (3):
- nc-tgp1 (ncRNA): nc-tgp1-5seb1-bs (nucleotide_insertion_and_mutation, Knockdown, quantitative PCR) PMID:32499400
- seb1 (poly(A)site selection protein Seb1): seb1-G476S (amino_acid_mutation, Not assayed or wild type, transcript expression level) PMID:34389684
- rpb1 (DNA-directed RNA polymerase II subunit Rpb1): rpb1-N494D (amino_acid_mutation, Not assayed or wild type, quantitative PCR) PMID:32499400; rpb1-N494D (amino_acid_mutation, Not assayed or wild type, Chromatin immunoprecipitation experiment) PMID:32499400

Phenotype: abnormal mRNA alternative polyadenylation
A cellular process phenotype observed in the vegetative growth phase of the life cycle in which alternative polyadenylation of mRNA is abnormal. mRNA alternative polyadenylation generates mRNA molecules with variable 3'-end lengths from a given pre-mRNA by differential use of cleavage and polyadenylation signals. Includes differences in the relative usage levels of alternative polyadenylation sites.
Identifier: FYPO:0007409
Synonyms: abnormal mRNA alternative polyadenylation during vegetative growth
Parent terms: is a abnormal RNA alternative polyadenylation
